Curated Gene Ontology annotations of one organism
Evidence codes: ISS sequence or structural similarity

cell outer membrane (cellular component, GO:0009279)
- omp2b (Porin Omp2b): located in, ISS

Organism: Brucella canis
